# TG(18:3(9Z,12Z,15Z)/22:2(13Z,16Z)/22:5(7Z,10Z,13Z,16Z,19Z))

Organism: Homo sapiens
Source: Harmonizome dataset HMDB Metabolites of Enzymes
Set type: metabolite
Association: protein-metabolite associations by manual literature curation
Measurement: association by literature curation

Genes (34):
- P4HB (prolyl 4-hydroxylase subunit beta)
- MOGAT3 (monoacylglycerol O-acyltransferase 3)
- APOA4 (apolipoprotein A4)
- LPL (lipoprotein lipase)
- APOA1 (apolipoprotein A1)
- LIPE (lipase E, hormone sensitive type)
- LIPA (lipase A, lysosomal acid type)
- CPT1B (carnitine palmitoyltransferase 1B)
- CES1 (carboxylesterase 1)
- LIPC (lipase C, hepatic type)
- PNLIP (pancreatic lipase)
- CEL (carboxyl ester lipase)
- CD36 (CD36 molecule (CD36 blood group))
- APOE (apolipoprotein E)
- PNPLA4 (patatin like domain 4, phospholipase and triacylglycerol lipase)
- CPT1A (carnitine palmitoyltransferase 1A)
- MTTP (microsomal triglyceride transfer protein)
- CPT2 (carnitine palmitoyltransferase 2)
- APOB (apolipoprotein B)
- PLB1 (phospholipase B1)
- MOGAT1 (monoacylglycerol O-acyltransferase 1)
- PNPLA3 (patatin like domain 3, 1-acylglycerol-3-phosphate O-acyltransferase)
- DGAT1 (diacylglycerol O-acyltransferase 1)
- LIPG (lipase G, endothelial type)
- LIPF (lipase F, gastric type)
- SLC27A1 (solute carrier family 27 member 1)
- MOGAT2 (monoacylglycerol O-acyltransferase 2)
- APOA5 (apolipoprotein A5)
- DGAT2 (diacylglycerol O-acyltransferase 2)
- APOC3 (apolipoprotein C3)
- PNLIPRP2 (pancreatic lipase related protein 2 (gene/pseudogene))
- MGLL (monoglyceride lipase)
- CETP (cholesteryl ester transfer protein)
- PNLIPRP1 (pancreatic lipase related protein 1)

Link: http://www.hmdb.ca/metabolites/HMDB55292
